microRNA set: protein oxidation (GO:0018158)
Species: Rattus norvegicus
Database: miEAA, GO Annotations indirect mature

microRNAs (1):
- rno-miR-181a-5p
